Organism: Homo sapiens
Source: Probes & Drugs

Targets (4):
- S1PR4 (sphingosine-1-phosphate receptor 4): antagonist; biochemical pActivity 7.6; cellular pActivity 7.6
- S1PR2 (sphingosine-1-phosphate receptor 2): biochemical pActivity 5.41
- S1PR1 (sphingosine-1-phosphate receptor 1): biochemical pActivity 5.19
- S1PR5 (sphingosine-1-phosphate receptor 5): biochemical pActivity 5.26

Compound: CYM50358
